# Hyperlordosis

Organism: Homo sapiens
Source: Human Phenotype Ontology gene annotations

Abnormally increased curvature (anterior concavity) of the lumbar or cervical spine.

Genes with this phenotype in their diseases (157):
- BIN1: Autosomal recessive centronuclear myopathy (ORPHA:169186, occasional); myopathy, centronuclear, 2 (OMIM:255200)
- GNB2: neurodevelopmental disorder with hypotonia and dysmorphic facies (OMIM:619503, 1/1)
- SYNE2: Autosomal dominant Emery-Dreifuss muscular dystrophy (ORPHA:98853, occasional)
- TPM2: Typical nemaline myopathy (ORPHA:171436, occasional); Congenital fiber-type disproportion myopathy (ORPHA:2020, occasional)
- LMOD3: Typical nemaline myopathy (ORPHA:171436, occasional)
- POMGNT1: autosomal recessive limb-girdle muscular dystrophy type 2O (OMIM:613157, 1/1)
- MMP13: Metaphyseal chondrodysplasia, Spahr type (ORPHA:2501, very frequent)
- DNA2 (DNA replication helicase/nuclease 2): DNA2-related mitochondrial DNA deletion syndrome (ORPHA:352470, frequent); mitochondrial DNA deletion syndrome with progressive myopathy (OMIM:615156, 1/4)
- TRPS1: trichorhinophalangeal syndrome type I (OMIM:190350); Trichorhinophalangeal syndrome type 1 (ORPHA:77258, frequent)
- POMT2: muscular dystrophy-dystroglycanopathy (congenital with impaired intellectual development), type B, 2 (OMIM:613156)
- CLIP2: Williams syndrome (ORPHA:904, frequent)
- FKRP: autosomal recessive limb-girdle muscular dystrophy type 2I (OMIM:607155); muscular dystrophy-dystroglycanopathy type B5 (OMIM:606612)
- SPTLC1: amyotrophic lateral sclerosis 27, juvenile (OMIM:620285, 1/3)
- LMNA: Emery-Dreifuss muscular dystrophy 2, autosomal dominant (OMIM:181350, 1/41); Congenital muscular dystrophy due to LMNA mutation (ORPHA:157973, frequent); Autosomal recessive Emery-Dreifuss muscular dystrophy (ORPHA:98855, occasional); 1 more
- PPP1R15B: microcephaly, short stature, and impaired glucose metabolism 2 (OMIM:616817, occasional)
- ELN: Williams syndrome (ORPHA:904, frequent)
- RET: multiple endocrine neoplasia type 2B (OMIM:162300)
- TRAPPC11: autosomal recessive limb-girdle muscular dystrophy type R18 (OMIM:615356); TRAPPC11-related limb-girdle muscular dystrophy R18 (ORPHA:369840, frequent)
- FGFR3: Saethre-Chotzen syndrome (ORPHA:794, frequent); Hypochondroplasia (ORPHA:429, occasional)
- ACTA1: Rigid spine syndrome (ORPHA:97244, frequent); Typical nemaline myopathy (ORPHA:171436, occasional); Scapulohumeroperoneal Myopathy (OMIM:616852); 2 more
- SYNE1: Autosomal dominant Emery-Dreifuss muscular dystrophy (ORPHA:98853, occasional)
- STX1A: Williams syndrome (ORPHA:904, frequent)
- POP1: anauxetic dysplasia 2 (OMIM:617396)
- RETREG1: Hereditary sensory and autonomic neuropathy type 2 (ORPHA:970, very frequent)
- LIMK1: Williams syndrome (ORPHA:904, frequent)
- COLEC10: 3MC syndrome (ORPHA:293843, frequent)
- GLB1 (galactosidase beta 1): mucopolysaccharidosis type 4B (OMIM:253010)
- FKBP6: Williams syndrome (ORPHA:904, frequent)
- GNPTG: GNPTG-mucolipidosis (OMIM:252605, 3/3)
- HSPG2: Schwartz-Jampel syndrome (ORPHA:800, frequent)
- VCP: Inclusion body myopathy with Paget disease of bone and frontotemporal dementia (ORPHA:52430, very frequent)
- OBSL1: 3M syndrome (ORPHA:2616, frequent); 3M syndrome 2 (OMIM:612921, 8/9)
- RMRP: Cartilage-hair hypoplasia (ORPHA:175, very frequent)
- RYR1: Autosomal recessive centronuclear myopathy (ORPHA:169186, occasional)
- SGCG: autosomal recessive limb-girdle muscular dystrophy type 2C (OMIM:253700)
- FKTN: autosomal recessive limb-girdle muscular dystrophy type 2M (OMIM:611588)
- CUL7 (cullin 7): 3M syndrome (ORPHA:2616, frequent); 3M syndrome 1 (OMIM:273750, 2/4)
- IARS2: cataract-growth hormone deficiency-sensory neuropathy-sensorineural hearing loss-skeletal dysplasia syndrome (OMIM:616007)
- CSGALNACT1: skeletal dysplasia, mild, with joint laxity and advanced bone age (OMIM:618870, 3/4)
- DMD: Duchenne muscular dystrophy (OMIM:310200)
- CRKL: Distal 22q11.2 microdeletion syndrome (ORPHA:261330, occasional)
- HNRNPH2: intellectual developmental disorder, X-linked, syndromic, Bain type (OMIM:300986, 1/6)
- KIF1A: Hereditary sensory and autonomic neuropathy type 2 (ORPHA:970, very frequent)
- PUS1: myopathy, lactic acidosis, and sideroblastic anemia 1 (OMIM:600462, 1/2)
- BCOR: Microphthalmia, Lenz type (ORPHA:568, occasional)
- ECEL1: distal arthrogryposis type 5D (OMIM:615065, 9/9)
- SCN4A: Myotonia permanens (ORPHA:99735, occasional); congenital myasthenic syndrome 16 (OMIM:614198, 1/1)
- KNSTRN: Combined immunodeficiency with facio-oculo-skeletal anomalies (ORPHA:221139, frequent)
- MTMR14: autosomal dominant centronuclear myopathy (OMIM:160150)
- NEB: nemaline myopathy 2 (OMIM:256030); Typical nemaline myopathy (ORPHA:171436, occasional)
- DDRGK1: Spondyloepimetaphyseal dysplasia, Shohat type (ORPHA:93352, occasional)
- FGFR2: Saethre-Chotzen syndrome (ORPHA:794, frequent)
- FLNB: spondylocarpotarsal synostosis syndrome (OMIM:272460)
- MASP1: 3MC syndrome (ORPHA:293843, frequent)
- SETBP1: intellectual developmental disorder, autosomal dominant 29 (OMIM:616078, 1/6)
- NF1: Neurofibromatosis type 1 due to NF1 mutation or intragenic deletion (ORPHA:363700, very rare)
- NSDHL: CK syndrome (OMIM:300831)
- COL1A2: Ehlers-Danlos syndrome, arthrochalasia type, 2 (OMIM:617821)
- AMER1: Osteopathia striata-cranial sclerosis syndrome (ORPHA:2780, occasional)
- WNK1: Hereditary sensory and autonomic neuropathy type 2 (ORPHA:970, very frequent)
- SETD5: intellectual disability-facial dysmorphism syndrome due to SETD5 haploinsufficiency (OMIM:615761, 2/7)
- BCR: Distal 22q11.2 microdeletion syndrome (ORPHA:261330, occasional)
- NAA10: Microphthalmia, Lenz type (ORPHA:568, occasional)
- IHH: Acrocapitofemoral dysplasia (ORPHA:63446, frequent)
- TBL2: Williams syndrome (ORPHA:904, frequent)
- ZC4H2: Wieacker-Wolff syndrome (OMIM:314580)
- COL12A1: Myopathic Ehlers-Danlos syndrome (ORPHA:536516, occasional)
- NOTCH3: Lateral meningocele syndrome (ORPHA:2789, occasional)
- SPEG: Autosomal recessive centronuclear myopathy (ORPHA:169186, occasional)
- DNMT3B: Facioscapulohumeral dystrophy (ORPHA:269, very frequent)
- ITGA7: Congenital fiber-type disproportion myopathy (ORPHA:2020, occasional)
- CCDC8: 3M syndrome (ORPHA:2616, frequent); 3M syndrome 3 (OMIM:614205, 2/6)
- MAPK1: Distal 22q11.2 microdeletion syndrome (ORPHA:261330, occasional)
- TGFB1: Camurati-Engelmann disease (ORPHA:1328, occasional)
- GALNS: mucopolysaccharidosis type 4A (OMIM:253000)
- TMEM43: Autosomal dominant Emery-Dreifuss muscular dystrophy (ORPHA:98853, occasional)
- TMEM270: Williams syndrome (ORPHA:904, frequent)
- TOR1A: early-onset generalized limb-onset dystonia (OMIM:128100)
- GTF2IRD1: Williams syndrome (ORPHA:904, frequent)
- NECTIN1: Cleft lip/palate-ectodermal dysplasia syndrome (ORPHA:3253, occasional)
- CFL2: Typical nemaline myopathy (ORPHA:171436, occasional)
- RAB3GAP2: Cataract-intellectual disability-hypogonadism syndrome (ORPHA:1387, frequent)
- PIK3C2A: Oculoskeletodental syndrome (ORPHA:557003, occasional)
- GTF2I: Williams syndrome (ORPHA:904, frequent)
- TRPV4: autosomal dominant distal hereditary motor neuronopathy 8 (OMIM:600175); scapuloperoneal spinal muscular atrophy, autosomal dominant (OMIM:181405)
- KDM6B: neurodevelopmental disorder with coarse facies and mild distal skeletal abnormalities (OMIM:618505, 1/7)
- DNAJC30: Williams syndrome (ORPHA:904, frequent)
- PPM1D: intellectual developmental disorder with gastrointestinal difficulties and high pain threshold (OMIM:617450, 7/10)
- CAVIN1: congenital generalized lipodystrophy type 4 (OMIM:613327, 1/5)
- DNM2: autosomal dominant centronuclear myopathy (OMIM:160150)
- CCN6: Progressive pseudorheumatoid dysplasia (ORPHA:1159, occasional)
- BAZ1B: Williams syndrome (ORPHA:904, frequent)
- HNRNPA1: Inclusion body myopathy with Paget disease of bone and frontotemporal dementia (ORPHA:52430, very frequent)
- EMD: X-linked Emery-Dreifuss muscular dystrophy (ORPHA:98863, occasional)
- KLHL41: Typical nemaline myopathy (ORPHA:171436, occasional)
- ADNP: ADNP-related multiple congenital anomalies - intellectual disability - autism spectrum disorder (OMIM:615873, 1/10)
- HERC1: macrocephaly, dysmorphic facies, and psychomotor retardation (OMIM:617011, 2/2)
- LBR: regressive spondylometaphyseal dysplasia (OMIM:618019, 2/2)
- RNU2-2: developmental and epileptic encephalopathy 119 (OMIM:621304, 1/1)
- BICD2: BICD2-related autosomal dominant childhood-onset proximal spinal muscular atrophy (ORPHA:363454, occasional); autosomal dominant childhood-onset proximal spinal muscular atrophy with contractures (OMIM:615290, 9/12)
- RSPRY1: Progressive spondyloepimetaphyseal dysplasia-short stature-short fourth metatarsals-intellectual disability syndrome (ORPHA:457395, frequent)
- VPS37D: Williams syndrome (ORPHA:904, frequent)
- MAP3K20: Congenital fiber-type disproportion myopathy (ORPHA:2020, occasional); myopathy, centronuclear, 6, with fiber-type disproportion (OMIM:617760, 2/5)
- COLQ: congenital myasthenic syndrome 5 (OMIM:603034)
- PLEKHG5: neuronopathy, distal hereditary motor, autosomal recessive 4 (OMIM:611067)
- LAMA2 (laminin subunit alpha 2): Laminin subunit alpha 2-related congenital muscular dystrophy (ORPHA:258, occasional)
- COL2A1: spondyloepimetaphyseal dysplasia, Strudwick type (OMIM:184250)
- NPR2: Acromesomelic dysplasia, Maroteaux type (ORPHA:40, frequent)
- SCN9A: Hereditary sensory and autonomic neuropathy type 2 (ORPHA:970, very frequent)
- TWIST1: Saethre-Chotzen syndrome (ORPHA:794, frequent)
- TAF4: intellectual developmental disorder, autosomal dominant 73 (OMIM:620450, 1/1)
- FRG1: Facioscapulohumeral dystrophy (ORPHA:269, very frequent)
- PLAAT3: lipodystrophy, familial partial, type 9 (OMIM:620683, 2/7)
- CANT1: Desbuquois dysplasia 1 (OMIM:251450, 4/4)
- MEGF10: congenital myopathy 10B (OMIM:620249, 1/1)
- FHL1: reducing body myopathy 1B (OMIM:300718); X-linked Emery-Dreifuss muscular dystrophy (ORPHA:98863, occasional)
- BUD23: Williams syndrome (ORPHA:904, frequent)
- FEM1B: neurodevelopmental disorder with behavioral, ear, and skeletal abnormalities (OMIM:621263, 1/5)
- DUX4: Facioscapulohumeral dystrophy (ORPHA:269, very frequent)
- PIK3CD: Combined immunodeficiency with facio-oculo-skeletal anomalies (ORPHA:221139, frequent)
- MUSK: congenital myasthenic syndrome 9 (OMIM:616325, 2/5)
- TNNT1: nemaline myopathy 5C, autosomal dominant (OMIM:620389, 2/11)
- RTN2: neuronopathy, distal hereditary motor, autosomal recessive 11, with spasticity (OMIM:620854, 1/13)
- DYSF: Dysferlin-related limb-girdle muscular dystrophy R2 (ORPHA:268, occasional)
- SLC10A7: short stature, amelogenesis imperfecta, and skeletal dysplasia with scoliosis (OMIM:618363)
- TPM3: Congenital fiber-type disproportion myopathy (ORPHA:2020, occasional)
- ALG2: congenital myasthenic syndrome 14 (OMIM:616228, 1/5)
- SMCHD1: Facioscapulohumeral dystrophy (ORPHA:269, very frequent)
- COLEC11: 3MC syndrome (ORPHA:293843, frequent)
- MYL2: Congenital fiber-type disproportion myopathy (ORPHA:2020, occasional)
- DUX4L1: Facioscapulohumeral dystrophy (ORPHA:269, very frequent)
- RFC2: Williams syndrome (ORPHA:904, frequent)
- INPP5K: muscular dystrophy, congenital, with cataracts and impaired intellectual development (OMIM:617404)
- SGCA: Alpha-sarcoglycan-related limb-girdle muscular dystrophy R3 (ORPHA:62, frequent)
- HNRNPA2B1: Inclusion body myopathy with Paget disease of bone and frontotemporal dementia (ORPHA:52430, very frequent)
- ASCC3: intellectual developmental disorder, autosomal recessive 81 (OMIM:620700, 1/11)
- SNUPN: muscular dystrophy, limb-girdle, autosomal recessive 29 (OMIM:620793, 7/21)
- SELENON: Rigid spine syndrome (ORPHA:97244, frequent); Congenital fiber-type disproportion myopathy (ORPHA:2020, occasional)
- GTF2IRD2: Williams syndrome (ORPHA:904, frequent)
- TBX6: Autosomal dominant spondylocostal dysostosis (ORPHA:1797, frequent)
- H4C5: Tessadori-Van Haaften neurodevelopmental syndrome 3 (OMIM:619950, 1/17)
- TFAP2A: branchiooculofacial syndrome (OMIM:113620)
- EIF4H: Williams syndrome (ORPHA:904, frequent)
- EIF2AK3: Wolcott-Rallison syndrome (OMIM:226980)
- ARSK: mucopolysaccharidosis, type 10 (OMIM:619698, 2/4)
- TTN: Autosomal recessive centronuclear myopathy (ORPHA:169186, occasional)
- RAB3GAP1: Cataract-intellectual disability-hypogonadism syndrome (ORPHA:1387, frequent)
- CTNNB1: Osteopathia striata-cranial sclerosis syndrome (ORPHA:2780, occasional)
- NCF1: Williams syndrome (ORPHA:904, frequent)
- CTSK: Pycnodysostosis (ORPHA:763, very rare)
- L1CAM: MASA syndrome (OMIM:303350)
- METTL27: Williams syndrome (ORPHA:904, frequent)
- TFE3: intellectual developmental disorder, X-linked, syndromic, with pigmentary mosaicism and coarse facies (OMIM:301066, 2/5)
- HACD1: Congenital fiber-type disproportion myopathy (ORPHA:2020, occasional)
- GNPTAB (N-acetylglucosamine-1-phosphate transferase subunits alpha and beta): mucolipidosis type III, alpha/beta (OMIM:252600, 1/1)
- CAPN3 (calpain 3): Calpain-3-related limb-girdle muscular dystrophy R1 (ORPHA:267, frequent); muscular dystrophy, limb-girdle, autosomal dominant 4 (OMIM:618129)
- RAB33B: Smith-McCort dysplasia 2 (OMIM:615222, 4/4)

Genes in whose patients this phenotype was looked for and not seen (1):
- JPH1 : congenital myopathy 25 (OMIM:620964, 0/2)

Further genes annotated to more specific terms (78):
- ABCC9 (ATP binding cassette subfamily C member 9)
- KY (kyphoscoliosis peptidase)
- CHST11 (carbohydrate sulfotransferase 11)
- COL11A2 (collagen type XI alpha 2 chain)
- DYM (dymeclin)
- SMAD4 (SMAD family member 4)
- ASH1L (ASH1 like histone lysine methyltransferase)
- VPS33A (VPS33A core subunit of CORVET and HOPS complexes)
- XYLT1 (xylosyltransferase 1)
- SATB2 (SATB homeobox 2)
- GFPT1 (glutamine--fructose-6-phosphate transaminase 1)
- SMARCAL1 (SNF2 related chromatin remodeling annealing helicase 1)
- TONSL (tonsoku like, DNA repair protein)
- ARSB (arylsulfatase B)
- PRG4 (proteoglycan 4)
- POMT1 (protein O-mannosyltransferase 1)
- JPH1 (junctophilin 1)
- PCGF2 (polycomb group ring finger 2)
- SLC26A2 (solute carrier family 26 member 2)
- MYBPC1 (myosin binding protein C1)
- MATN3 (matrilin 3)
- MYH3 (myosin heavy chain 3)
- GARS1 (glycyl-tRNA synthetase 1)
- MED12 (mediator complex subunit 12)
- COL10A1 (collagen type X alpha 1 chain)
- SYT1 (synaptotagmin 1)
- ACP5 (acid phosphatase 5, tartrate resistant)
- ADAMTS10 (ADAM metallopeptidase with thrombospondin type 1 motif 10)
- BGN (biglycan)
- SOX5 (SRY-box transcription factor 5)
- ACAN (aggrecan)
- POMK (protein O-mannose kinase)
- FUCA1 (alpha-L-fucosidase 1)
- GSC (goosecoid homeobox)
- FLNA (filamin A)
- COL27A1 (collagen type XXVII alpha 1 chain)
- AHDC1 (AT-hook DNA binding motif containing 1)
- TMEM63C (transmembrane protein 63C)
- MYH7 (myosin heavy chain 7)
- POLR3GL (RNA polymerase III subunit GL)
- SLC13A1 (solute carrier family 13 member 1)
- CLCF1 (cardiotrophin like cytokine factor 1)
- LIPE (lipase E, hormone sensitive type)
- TRAPPC2 (trafficking protein particle complex subunit 2)
- GNPNAT1 (glucosamine-phosphate N-acetyltransferase 1)
- PRKG2 (protein kinase cGMP-dependent 2)
- TOGARAM1 (TOG array regulator of axonemal microtubules 1)
- GMPPB (GDP-mannose pyrophosphorylase B)
- PLEC (plectin)
- LTBP1 (latent transforming growth factor beta binding protein 1)
- CHST3 (carbohydrate sulfotransferase 3)
- VAC14 (VAC14 component of PIKFYVE complex)
- ITCH (itchy E3 ubiquitin protein ligase)
- ALX3 (ALX homeobox 3)
- FN1 (fibronectin 1)
- ALG14 (ALG14 UDP-N-acetylglucosaminyltransferase subunit)
- VPS13B (vacuolar protein sorting 13 homolog B)
- MFN2 (mitofusin 2)
- MYPN (myopalladin)
- COL6A2 (collagen type VI alpha 2 chain)
- DAG1 (dystroglycan 1)
- FBN1 (fibrillin 1)
- HSPB8 (heat shock protein family B (small) member 8)
- LMX1B (LIM homeobox transcription factor 1 beta)
- COMP (cartilage oligomeric matrix protein)
- SHOX (SHOX homeobox)
- UNC13A (unc-13 homolog A)
- SGSM3 (small G protein signaling modulator 3)
- DPAGT1 (dolichyl-phosphate N-acetylglucosaminephosphotransferase 1)
- COL6A3 (collagen type VI alpha 3 chain)
- SON (SON DNA and RNA binding protein)
- AP1G1 (adaptor related protein complex 1 subunit gamma 1)
- EXTL3 (exostosin like glycosyltransferase 3)
- COL6A1 (collagen type VI alpha 1 chain)
- PIEZO2 (piezo type mechanosensitive ion channel component 2)
- EBF3 (EBF transcription factor 3)
- RERE (arginine-glutamic acid dipeptide repeats)
- HACE1 (HECT domain and ankyrin repeat containing E3 ubiquitin protein ligase 1)

Identifier: HP:0003307
Synonyms: Lordosis; Prominent swayback
Parent terms: is a Abnormal curvature of the vertebral column
Child terms with annotated genes: Lumbar hyperlordosis (109)
